D-glucose transmembrane transport
Candida albicans SC5314, Gene Ontology annotations

The process in which D-glucose is transported across a membrane.

Identifier: GO:1904659
Synonyms: glucose transmembrane transport
Parent terms: is a hexose transmembrane transport
Aspect: biological process
Evidence codes: IBA biological aspect of ancestor; IGI genetic interaction; ISS sequence or structural similarity

Genes annotated directly (20):
- CAALFM_C112930CA (uncharacterized protein): involved in, IBA
- HGT1 (Hgt1p): acts upstream of or within, IGI with SGD:S000001136, SGD:S000001134, SGD:S000002753, SGD:S000002751 PMID:10612724; ISS PMID:10612724; ISS PMID:12187386
- HGT10 (glucose-inactivated glycerol proton symporter): acts upstream of or within, ISS PMID:12187386
- HGT12 (Hgt12p): acts upstream of or within, ISS PMID:12187386
- HGT13 (Hgt13p): acts upstream of or within, ISS PMID:12187386
- HGT14 (Hgt14p): acts upstream of or within, ISS PMID:12187386
- HGT16 (Hgt16p): acts upstream of or within, ISS PMID:12187386
- HGT17 (Hgt17p): acts upstream of or within, ISS PMID:12187386
- HGT18 (Hgt18p): acts upstream of or within, ISS PMID:12187386
- HGT19 (Hgt19p): acts upstream of or within, ISS PMID:12187386
- HGT2 (Hgt2p): acts upstream of or within, ISS PMID:12187386
- HGT20 (Hgt20p): acts upstream of or within, ISS PMID:12187386
- HGT3 (Hgt3p): acts upstream of or within, ISS PMID:12187386
- HGT4 (glucose sensor): acts upstream of or within, ISS PMID:12187386
- HGT5 (Hgt5p): acts upstream of or within, ISS PMID:12187386
- HGT6 (hexose transporter): acts upstream of or within, ISS PMID:12187386
- HGT7 (Hgt7p): acts upstream of or within, ISS PMID:12187386
- HGT8 (Hgt8p): acts upstream of or within, ISS PMID:12187386
- HGT9 (Hgt9p): acts upstream of or within, ISS PMID:12187386
- ITR1 (myo-inositol transporter): acts upstream of or within, ISS PMID:12187386
